Compound: Kinome_416
Species: Homo sapiens
Database: DSigDB
Evidence: kinase inhibitor profiling, Roche panel

Targets (4):
- CSF1R (colony stimulating factor 1 receptor): Ki 1.99526 nM
- FLT1 (fms related receptor tyrosine kinase 1): Ki 0.501187 nM
- FLT3 (fms related receptor tyrosine kinase 3): Ki 1.58489 nM
- KDR (kinase insert domain receptor): Ki 5.01187 nM
